Transcription factor: ZNF486 (zinc finger protein 486)
Species: Homo sapiens
Database: ChEA3 tissue library, urinary
Content: genes co-expressed with the factor in samples of this tissue

Co-expressed genes (300):
BNIP3P16, ZNF91, ZNF626, BNIP3P10, BNIP3P8, GCNT4, RP11-255H23.2, CTC-260E6.12, SGPL1, INPP4B, SPINK1, DENND2D, CROT, ARFGEF3, AC091492.2, ZNF93, CCSER1, ZNF682, BNIP3P24, IKZF2, ZNF846, HECTD2, PPFIBP2, ZNF321P, ZNF440,
FRY, TMC7, ATP8B1, DENND4C, DGKH, ZNF493, FER1L4, ZNF799, TRAK1, ACP6, ZNF217, RPS27P1, LCOR, ZDHHC20, BNIP3P39, NADSYN1, TBX3, SLC23A2, CYP24A1, LONP2, TOMM20P3, IPO5P1, TPM3P9, REL, DHRS2,
SDR42E1, ZNF737, CYP4Z2P, ZNF552, RP11-507K12.1, SLC68A2P, ZNF528, BNIP3P25, ZNF562, PTPRR, ZNF708, RP11-108A14.2, ZNF611, AC006461.2, ZNF320, ZNF33B, ZNF662, ACTR3C, ZNF808, SYTL2, SH3TC2, CYP3A5, NDUFS5P1, SIDT1, SPG11,
POC1B, ZNF253, TC2N, KRTAP5-7, TMEM181, ADGB, CRIPTOP5, CYB5R2, ZNF561, ZNF439, ENTPD3, ACOXL, AAK1, TIGD1, RP11-556O9.3, RPL37P1, ZNF254, SAMD12, NFAT5, CDC42EP3P1, VPS13C, USP31, AC006539.3, NPAP1, ADAM10,
BNIP3P26, RP11-108M11.3, LIMD1, ANKMY1, UGGT2, TATDN2P2, RP11-420A21.1, DDI2, ACER2, POF1B, ZNF33A, TBC1D30, SLC14A1, OXR1, ATOSA, RP11-98E6.1, ZNF33BP1, B4GALNT2, ERVW-1, RP5-1049G16.4, LLNLF-18A12.1, RP1-95L4.2, BRAF, ZNF600, NF1,
ZNF28, PSMD10P1, COX6CP18, ZNF43, VIPR1, KRTAP5-9, CYP4F12, HSD17B2, OMG, CACNA1D, SERINC5, STK32A, ZNF160, CHCHD3P2, SMG1P1, BMP3, NPAS2, ZNF257, TBL1XR1, CTD-2331H12.5, ST3GAL5, ABCA6, GAPDHP42, RABGAP1L, RP11-705C15.2,
CAB39L, BTBD16, ARID1B, SORL1, HLA-DQA1, USP3, RP1-315G1.1, ZNF66, ERBB3, SLC7A15P, PPARG, ZNF443, ERN2, MYCL, HSPE1P11, RP11-332O19.2, ANKRD20A5P, SMG1, CMYA5, DDX18P5, TANC2, APOL4, ACOX1, BRWD1P3, VSIG2,
MBNL3, POU5F2, BCAS1, GS1-165B14.2, BICDL2, HMGCS2, OR10A6, ICA1, PATJ, TET2, ELK4, GSDMB, SACK1F, FRK, ZNF816, RPL9P30, LOC100421166, FNTA, AC009310.1, MTCL1, AHR, ZNF701, RP11-22B10.3, MKRN5P, TMEM63A,
RP11-123C21.2, LPP, NAALADL2, ARFGEF1, ZNF823, RP11-556O9.4, SZT2, NCOA3, MCTP2, SNX14, KARS1P1, VPS13D, INPP4A, PTPRM, SH2D4A, SPATA31G1, RP11-255H23.5, RP11-631M21.7, TFPI, ZMYND8, FAM174B, ZNF436, PIK3C2B, TMEM87B, TXLNGY,
PGAP1, ATP6V0E1P1, TRIM33, RPL17P25, ARHGAP32, RP11-162G10.1, SPICE1, SCAF11, OR5P1P, ZNF107, EHF, FAHD2P1, PADI3, TMEM154, DDHD1, WASH5P, TRERF1, VPS13B, ZNF100, FSIP2, TRIM4, RP11-393I2.2, RP11-269G24.8, EFCAB3, RP11-351O1.3,
PTK6, ZNF836, POLR2J2, RP11-180P8.4, CDH1, OR5P3, BLTP1, RP11-188C12.2, PTK2, RP11-351O1.4, ACSM6, RP11-453N18.1, PSD4, LY75, GSTO2, IQANK1, KMT2C, ZNF90, ZKSCAN1, AP000769.1, ZNF83, RP11-8L18.3, TNFSF15, GTF2I, S100G,
EMP2, RP11-420K14.6, RCAN3, AGO4, RP11-420B22.2, BNIP3P40, OR5P4P, CDH23, ZNF736, CENPUP2, PEX13, BRI3BPP1, FSBP, RP11-11N6.1, TMPRSS4, MAPK10, CYP4A44P, KRABD5, ADAD1P2, ANXA10, VSIG10, ZNF292, ABCA9, OSBPL2, TRIM66
